Organism: Mus musculus
Source: Alliance of Genome Resources curated wild-type expression
Aspect: anatomical structure

Genes expressed here (1):
- Hoxa11 (homeobox A11): (TS27, knock-in reporter) PMID:34010606

Structure: proximal carpal bone
Identifier: EMAPA:36164
Parent terms: is a carpal bone
Child terms with annotated genes: scapholunate (1)
